Organism: Xenopus laevis
Source: Gene Ontology annotations
Aspect: molecular function
Evidence codes: ISA sequence alignment

Genes annotated directly (1):
- fkbp1a.L (FKBP prolyl isomerase 1A L homeolog): enables, ISA PMID:11341768

GO term: activin binding
Binding to activin, a dimer of inhibin-beta subunits.
Identifier: GO:0048185
Parent terms: is a protein-containing complex binding
